Transcription factor: POU3F2 (POU class 3 homeobox 2)
Species: Homo sapiens
Database: ChEA3 tissue library, ovary
Content: genes co-expressed with the factor in samples of this tissue

Co-expressed genes (300):
DNER, VSTM2B, LANCL1, RELN, HOXA10, SRGN, NPNT, SCIN, TFAP2B, HAVCR1, NALF1, KLHL13, GALNT11, IGFBP7, OGFRL1, ACO1, FLRT3, SLC16A6, DMRTA2, NKX6-3, BICC1, NDUFB4P8, GALNT14, ADGRG6, POGLUT2,
SP9, PCDH20, ADAM21, USH1C, ATP5PBP2, PURG, ITGB1, POU3F3, ADAM9, SNX10, RPL23AP10, MSX2, GAS2L3, ACOT9, PEG10, GLRB, RPL7AP28, HOXA10-HOXA9, OPN3, HSPA4L, NQO1, IKBIP, CYS1, BARX1, LAMA1,
EIF4A2P2, PDK4, FIBCD1, KIFBP, MICU1, HDGFP1, C12orf75, IFNWP19, PON2, SMTNL2, FAS, ACBD5, FAT1, OTUB2, SLC1A1, RIMBP3C, EML1, MATCAP2, CD24, CDKN1A, APAF1, HOXA9, HSBP1, AC008427.2, FAM47B,
COL4A1, ZNF816-ZNF321P, SPNS2, AK4P3, SFRP1, SLC2A13, AC010970.2, DPY19L1, IDE, MYOF, IGLVV-58, CRYZ, FAM199X, PGAM1, NKX2-4, CYTL1, LRATD2, DCP2, RDH10, BFSP1, P3H2, LL22NC03-30E12.13, GGT4P, FXYD6-FXYD2, NPPC,
AC097359.2, LAMB1, SEC23A, BIVM, BMP6P1, RPS15P9, SPNS3, GSTCD, KCNIP1, WWC2, UBASH3B, TMED5, TNFRSF10B, CARMIL1, B4GAT1, TJP2, AP1S2, RPSAP24, VEZT, MED28P1, IQCJ-SCHIP1, RNF182, HOXA5, HMSD, COPS4,
TMEM233, F2R, NPM2, RP11-402G3.3, MCU, NCOA4, GINM1, RHOB, LAMC1, RP1-139G21.4, HMX2, HOXA7, SLC16A4, MEMO1P4, EREG, NF2, ENTPD7, PDGFC, MRC2, EDIL3, SEMA4F, RPL23AP49, PRDX3, FXYD2, CUL2,
RP11-111F5.2, CRIM1, HOXA11, ALCAM, GPX7, RAB32, RP11-321E8.8, PTPRJ, VCAN, HKDC1, LGALS1, C1DP1, SPRING1, CNTNAP1, MTMR9, RP11-343C2.7, RP1-169K13.3, PIGFP1, MYO1E, PLCXD2, PPP2R1B, SEMA3C, PI4K2A, SLC4A7, ANKRD46,
WSCD1, PVR, BEGAIN, ROCK2, SPAG1, SGPP1, PPIAL4C, DCPH1, MAN2A1, TLCD4, GLRX3, DDIT4, SPP1, JPT2, DSE, REEP3, MIX23P3, MAP2K4P1, GPRIN2, COMMD8, DKK1, TMEM50A, MRPL35P3, SPDL1, XKR4,
ITGAV, UBA6, APOOP1, P4HA1, RAB9A, MINPP1, MINDY3, CXCL5, SH2D5, HOXA1, ISCA1P1, NEK4P2, LAMA4, EXOC5, SLC25A15, SNX18P26, TGFA, MICU3, APP, MGLL, TNFRSF10D, TEX30, AK5, TM2D2, MTMR6,
HEXB, IGLVVI-25-1, PITX3, ANKRD34B, LDHA, RGS20, RP11-365D23.2, NT5E, CEMIP2, RP11-432M8.17, GNG11, ULBP2, PRAC2, SLC39A10, PLAU, PRKAA2, RPS27L, IGKV1OR-3, RP1-91J24.1, TPM1, STC1, GDA, PLEKHA1, F2RL2, SERP2,
CDC50A, LACTB, LDHAL6B, ARSB, RP11-157D18.2, WDR47, GULP1, RP3-426I6.2, COQ2, GSTO1, BBS7, MITF, PAQR5, GCNT2P1, IGHV3-32, CSGALNACT1, TAF13, C6orf120, AF146191.1, TMEM178B, B4GALT4, BDNF, AC011406.2, WASHC4, RANP1,
SLC26A2, NTN4, DNAJB14, GLS, TUBB3, PPBPP2, MPC2, EPDR1, DOCK1, HABP4, RP11-427E4.1, SEPTIN10, DNAJC25-GNG10, CYCSP2, ZNF702P, CPOX, PRTFDC1, PARD3, TTBK2, AC073135.3, HACD3, PIGK, ELOVL7, GDF15, PROS1
